# positive regulation of epithelial to mesenchymal transition (GO:0010718)

Organism: Mus musculus
Source: miEAA, GO Annotations indirect mature

microRNAs (123):
- mmu-let-7b-5p
- mmu-let-7e-5p
- mmu-let-7i-5p
- mmu-miR-106b-5p
- mmu-miR-1192
- mmu-miR-1195
- mmu-miR-1199-5p
- mmu-miR-122-5p
- mmu-miR-124-3p
- mmu-miR-125b-2-3p
- mmu-miR-125b-5p
- mmu-miR-129-1-3p
- mmu-miR-129-2-3p
- mmu-miR-129-5p
- mmu-miR-1298-5p
- mmu-miR-130b-3p
- mmu-miR-136-5p
- mmu-miR-137-3p
- mmu-miR-139-5p
- mmu-miR-140-3p
- mmu-miR-140-5p
- mmu-miR-141-3p
- mmu-miR-142a-3p
- mmu-miR-145a-5p
- mmu-miR-146a-3p
- mmu-miR-146a-5p
- mmu-miR-146b-5p
- mmu-miR-149-5p
- mmu-miR-155-5p
- mmu-miR-15a-5p
- mmu-miR-17-5p
- mmu-miR-181b-5p
- mmu-miR-185-5p
- mmu-miR-188-5p
- mmu-miR-1897-5p
- mmu-miR-18a-5p
- mmu-miR-18b-5p
- mmu-miR-1947-5p
- mmu-miR-196a-5p
- mmu-miR-196b-5p
- mmu-miR-199a-5p
- mmu-miR-1a-3p
- mmu-miR-200a-3p
- mmu-miR-203-5p
- mmu-miR-20a-5p
- mmu-miR-2136
- mmu-miR-214-3p
- mmu-miR-223-3p
- mmu-miR-224-5p
- mmu-miR-23a-3p
- mmu-miR-23b-3p
- mmu-miR-23b-5p
- mmu-miR-24-3p
- mmu-miR-26a-5p
- mmu-miR-26b-5p
- mmu-miR-27a-3p
- mmu-miR-27b-3p
- mmu-miR-297a-5p
- mmu-miR-298-5p
- mmu-miR-29a-3p
- mmu-miR-29b-2-5p
- mmu-miR-29b-3p
- mmu-miR-301b-3p
- mmu-miR-3064-5p
- mmu-miR-3066-5p
- mmu-miR-3071-5p
- mmu-miR-3085-3p
- mmu-miR-3089-5p
- mmu-miR-3097-3p
- mmu-miR-30a-5p
- mmu-miR-30c-5p
- mmu-miR-31-5p
- mmu-miR-324-3p
- mmu-miR-329-3p
- mmu-miR-335-3p
- mmu-miR-340-5p
- mmu-miR-344d-3p
- mmu-miR-344e-3p
- mmu-miR-3473d
- mmu-miR-34a-3p
- mmu-miR-34a-5p
- mmu-miR-34c-5p
- mmu-miR-362-3p
- mmu-miR-362-5p
- mmu-miR-370-3p
- mmu-miR-378b
- mmu-miR-380-3p
- mmu-miR-410-3p
- mmu-miR-410-5p
- mmu-miR-425-5p
- mmu-miR-434-3p
- mmu-miR-449a-5p
- mmu-miR-453
- mmu-miR-466d-5p
- mmu-miR-466f-3p
- mmu-miR-466g
- mmu-miR-466i-3p
- mmu-miR-466i-5p
- mmu-miR-466k
- mmu-miR-466l-5p
- mmu-miR-466q
- mmu-miR-467f
- mmu-miR-495-3p
- mmu-miR-497b
- mmu-miR-501-5p
- mmu-miR-5119
- mmu-miR-5135
- mmu-miR-541-5p
- mmu-miR-666-3p
- mmu-miR-669c-3p
- mmu-miR-674-5p
- mmu-miR-680
- mmu-miR-687
- mmu-miR-690
- mmu-miR-709
- mmu-miR-712-5p
- mmu-miR-717
- mmu-miR-7a-5p
- mmu-miR-7b-5p
- mmu-miR-9-5p
- mmu-miR-92a-3p
- mmu-miR-98-5p
- mmu-miR-99b-5p
